Organism: Danio rerio
Source: Alliance of Genome Resources disease annotations
Evidence codes: IEA electronic annotation

Associated genes (2):
- otulina (OTU deubiquitinase with linear linkage specificity a): implicated via orthology, IEA based on OTULIN (Hsa)
- otulinb (OTU deubiquitinase with linear linkage specificity b): implicated via orthology, IEA based on OTULIN (Hsa)

Disease: autosomal dominant autoinflammation, panniculitis, and dermatosis syndrome
An autoinflammation, panniculitis, and dermatosis syndrome characterized by the onset of autoinflammatory features in infancy, including fever, aseptic skin lesions, panniculitis, and poor wound healing that has material basis in heterozygous dominant-negative mutation in the OTULIN gene on chromosome 5p15.
Identifier: DOID:0061169
Parent terms: is a autosomal dominant disease; is a autoinflammation, panniculitis, and dermatosis syndrome
